Gene list: GOBP_POSITIVE_REGULATION_OF_CELL_PROLIFERATION_INVOLVED_IN_HEART_MORPHOGENESIS
Species: Homo sapiens
Database: MSigDB 2026.2.Hs, GO biological process
Description: positive regulation of cell proliferation involved in heart morphogenesis
Exact source: GO:2000138

Members (5):
BMP10, NACA, PIM1, RBPJ, SMAD4
